Gene list: neuroendocrine cell differentiation
Species: Homo sapiens
Database: Harmonizome dataset GO Biological Process Annotations
Description: The process in which a relatively unspecialized cell acquires specialized structural and/or functional features of a neuroendocrine cell. A neuroendocrine cell is a cell that receives input form a neuron which controls the secretion of an endocrine substance. (Gene Ontology, GO_0061101)
Link: http://amigo.geneontology.org/amigo/term/GO:0061101
Set type: biological process
Association: gene-biological process associations from curated gene annotations
Measurement: association by literature curation

Genes (7):
BMP2, WNT4, ASCL1, WNT11, FGF8, BCCIP, INSM1
